# Exencephaly

Organism: Homo sapiens
Source: DisGeNET, all sources
Class: Congenital Abnormality

Score 0.3 or more (28):
- CECR2 (CECR2 histone acetyl-lysine reader)
- FOLR1 (folate receptor alpha)
- PAX3 (paired box 3)
- GRHL3 (grainyhead like transcription factor 3)
- NAT2 (N-acetyltransferase 2)
- BHMT (betaine--homocysteine S-methyltransferase)
- CSF2 (colony stimulating factor 2)
- CYP1A2 (cytochrome P450 family 1 subfamily A member 2)
- FOLR2 (folate receptor beta)
- GLI3 (GLI family zinc finger 3)
- IFNG (interferon gamma)
- INS (insulin)
- MTHFD1 (methylenetetrahydrofolate dehydrogenase, cyclohydrolase and formyltetrahydrofolate synthetase 1)
- MTHFR (methylenetetrahydrofolate reductase)
- NPY1R (neuropeptide Y receptor Y1)
- PRSS8 (serine protease 8)
- PYY (peptide YY)
- RRM1 (ribonucleotide reductase catalytic subunit M1)
- CCL2 (C-C motif chemokine ligand 2)
- SKI (SKI proto-oncogene)
- TBXT (T-box transcription factor T)
- ZIC2 (Zic family zinc finger 2)
- SPINT2 (serine peptidase inhibitor, Kunitz type 2)
- GHRL (ghrelin and obestatin prepropeptide)
- VANGL2 (VANGL planar cell polarity protein 2)
- FUZ (fuzzy planar cell polarity protein)
- VANGL1 (VANGL planar cell polarity protein 1)
- ZIC5 (Zic family zinc finger 5)

Score below 0.1, mostly text-mined (19):
TP53 SELENOH SCARB1 KAT2A GTF2I HSPA1A HSPG2 IRF6 MYO10 ALX1 IFT88 TRAF4 RAB11FIP3 CITED2 HECTD1 PGAP2 BBS7 GRHL2 KDM2B

UMLS: C0266453
